Decreased Ly6C-positive Mature NK Cell Number (MP:0013675)
Mus musculus, Enrichr library KOMP2 Mouse Phenotypes 2022

Set type: genes associated with a phenotype
Resource: https://www.mousephenotype.org/

Genes (9):
- Gmds (GDP-mannose 4, 6-dehydratase)
- Cog6 (component of oligomeric golgi complex 6)
- Rwdd1 (RWD domain containing 1)
- Dph6 (diphthamine biosynthesis 6)
- Arpc1b (actin related protein 2/3 complex, subunit 1B)
- Sik3 (SIK family kinase 3)
- Prkab1 (protein kinase, AMP-activated, beta 1 non-catalytic subunit)
- Bach2 (BTB and CNC homology, basic leucine zipper transcription factor 2)
- Tent5a (terminal nucleotidyltransferase 5A)
